Compounds and their targets, DGIdb
Organism: Homo sapiens
Each line gives the genes, then the name.

MERTK (inhibitor; GuideToPharmacology); FLT3 (inhibitor; GuideToPharmacology) -> DENFIVONTINIB
MET (CGI); ERBB2 (CGI); EGFR (inhibitor; CGI, CIViC, ChEMBL, GuideToPharmacology, MyCancerGenome, TALC, TTD) -> ROCILETINIB
MET (CIViC) -> ANTI-C-MET MONOCLONAL ANTIBODY SAIT301
MET (CIViC) -> ERBB3 INHIBITOR
MET (CIViC) -> C-MET INHIBITOR
MET (CIViC) -> CARBOPLATIN/PEMETREXED REGIMEN
MET (DTC) -> EUCALYPTIN A
MET (DTC) -> MACROCARPAL B
MET (DTC) -> GALLOCATECHIN GALLATE
MET (DTC) -> MACROCARPAL A
MET (DTC) -> TYROSOL SINAPATE
MET (DTC) -> APRATOXIN F
MET (DTC); TRPA1 (activator; GuideToPharmacology) -> OLEOCANTHAL
MET (GuideToPharmacology) -> GE-137
MET (GuideToPharmacology) -> HEPATOCYTE GROWTH FACTOR
MET (TTD) -> Merestinib, LY2801653
MET (TTD) -> Mteron-F1
MET (TTD) -> ChronSeal
MET (TTD) -> Autologous T Cells Expressing MET scFv CAR
MET (TTD) -> Anti-C-met CAR-T cells
MET (TTD) -> C-MET INHIBITOR AMG 337
MET (TTD) -> Hepapoietin
MET (TTD) -> HM-5016504
MET (TTD) -> RG3638
MET (TTD); AKT1 (TTD) -> CMX-2043
MET (TTD); EGFR (TTD) -> ANTI-MET MONOCLONAL ANTIBODY MIXTURE SYM015
MET (TTD); EGFR (TTD) -> ANTI-MET/EGFR MONOCLONAL ANTIBODY LY3164530
MET (TdgClinicalTrial) -> AMG 0001
MET (activator, agonist; ChEMBL, GuideToPharmacology) -> TEREVALEFIM
MET (agonist; ChEMBL, TTD) -> BEPERMINOGENE PERPLASMID
MET (antibody, inhibitor; CIViC, CancerCommons, ChEMBL, GuideToPharmacology, MyCancerGenome, TALC, TdgClinicalTrial) -> ONARTUZUMAB
MET (antibody, inhibitor; ChEMBL, GuideToPharmacology, MyCancerGenome, TALC, TTD) -> EMIBETUZUMAB
MET (inhibitor; CGI, CIViC, COSMIC, ChEMBL, GuideToPharmacology, TTD) -> SAVOLITINIB
MET (inhibitor; CIViC, COSMIC, CancerCommons, ChEMBL, GuideToPharmacology, MyCancerGenome, OncoKB, PharmGKB, TALC, TTD); PTEN (JAX-CKB) -> CAPMATINIB
MET (inhibitor; CIViC, ChEMBL, DTC, GuideToPharmacology, MyCancerGenome, PharmGKB, TTD); EGFR (PharmGKB); ALK (PharmGKB) -> TEPOTINIB
MET (inhibitor; COSMIC, ChEMBL, DTC, MyCancerGenome, TALC, TTD); BRAF (JAX-CKB); TP53 (JAX-CKB) -> PF-04217903
MET (inhibitor; CancerCommons, ChEMBL, GuideToPharmacology, MyCancerGenome, MyCancerGenomeClinicalTrial, TALC, TTD, TdgClinicalTrial) -> TIVANTINIB
MET (inhibitor; ChEMBL) -> CAPMATINIB HYDROCHLORIDE
MET (inhibitor; ChEMBL) -> TEPOTINIB HYDROCHLORIDE
MET (inhibitor; ChEMBL) -> BMS-698769
